regulation of protein localization to mitochondrion
Sus scrofa, Gene Ontology annotations

Any process that modulates the frequency, rate or extent of protein localization to mitochondrion.

Identifier: GO:1903747
Parent terms: is a regulation of protein localization
Regulates: regulates protein localization to mitochondrion
Child terms with annotated genes: negative regulation of protein localization to mitochondrion (4); positive regulation of protein localization to mitochondrion (4)
Aspect: biological process
Evidence codes: IEA electronic annotation

Genes annotated directly: involved in, IEA (5):
ATP5IF1 BNIP3L PARL PINK1 SREBF1

Further genes annotated to more specific terms (8):
- BAG4 (BAG cochaperone 4)
- DNAJA1 (DnaJ heat shock protein family (Hsp40) member A1)
- FBXW7 (F-box and WD repeat domain containing 7)
- GSK3A (glycogen synthase kinase 3 alpha)
- LRRK2 (leucine rich repeat kinase 2)
- PRKAA1 (protein kinase AMP-activated catalytic subunit alpha 1)
- SIAH3 (siah E3 ubiquitin protein ligase family member 3)
- TOMM7 (translocase of outer mitochondrial membrane 7)
